Disease: retinitis pigmentosa 31
Species: Xenopus laevis
Database: Alliance of Genome Resources disease annotations
Description: A retinitis pigmentosa that has material basis in mutation in the TOPORS gene on chromosome 9p21.
Identifier: DOID:0110391
Synonyms: RP31; TOPORS-related condition; TOPORS-RELATED DISORDERS; TOPORS-related retinopathy
Parent terms: is a retinitis pigmentosa
Evidence codes: IEA electronic annotation

Associated genes (2):
- topors.S (topoisomerase I binding, arginine/serine-rich, E3 ubiquitin protein ligase S homeolog): implicated via orthology, IEA based on TOPORS (Hsa)
- topors.L (topoisomerase I binding, arginine/serine-rich, E3 ubiquitin protein ligase L homeolog): implicated via orthology, IEA based on TOPORS (Hsa)
